BNC2 (basonuclin zinc finger protein 2)
Homo sapiens, ChEA3 tissue library, other lower GI

Content: genes co-expressed with the factor in samples of this tissue

Co-expressed genes (300):
ZNF804A, FBN1, FSTL1, ROBO1, PBX1, PCDH18, AKAP12, ZFHX4, DLC1, SCRN1, SACS, FAT4, TENM3, BICC1, CDC42BPA, DSE, CBL, IARS1, ANOS1, PHLDB2, CDK14, MPDZ, AKT3, TP53BP2, DOCK11,
CDK6, CEP170, LAMC1, PANX1, DSEL, TANC2, KLHL5, PPP2R3A, COL5A2, CALU, RBFOX2, ANKRD50, VCL, MPZL1, KIRREL1, MAML2, PSD3, ZDBF2, ARHGAP31, BMPR2, RBMS3, GSK3B, MYO1B, KLF12, TBC1D5,
NECTIN3, DPYSL2, INA, BNC1, RP11-589M4.4, RFX7, AFAP1, GLI3, ST6GALNAC3, EXT1, DRP2, KCNT2, LAMA4, AJUBA, TAB2, PDE5A, NID2, ADNP2, PDGFD, TRIO, EML1, TUSC3, SULF1, FERMT2, RAB23,
MYO5A, HS3ST5, SYNJ2, ST6GALNAC5, VAT1L, MID2, MTMR2, MYLK, GIT2, PTPRD, SEC31A, TPM4, PBX3, HEG1, CKAP5, TMEM47, DGKI, KDM5B, PDGFC, NAV1, DOCK1, WASF3, ZNF521, ARID2, PCDHGB5,
CLMP, TMOD2, AGO1, MEIS2, PLSCR4, C1orf198, ASAP1, GATAD2B, IRS1, COL12A1, EXOC2, TTC28, SLC41A1, ATF6, KLHL10, SEPTIN11, APC, KLF7, SEMA3A, APBA1, NR3C1, CH17-164J11.1, MDFIC, DYM, ZNF281,
HMGN1P2, ZNF106, PTPN21, RNF169, SCN8A, RECK, XPOT, DIP2B, FER, SENP1, LNPK, SGCE, IPO5, TXNRD1, CDC42EP3, KCND2, CACHD1, NRG1, RAI14, MGAT5, CAMSAP1, ZNF518B, PARD3B, CCSER2, TEAD1,
TMEM131L, SLC49A4, MYH10, WNK1, PRKCA, RP11-762B21.5, ARCN1, ANO6, EGFR, FAM171B, FAT1, RHBDD1, SERTAD2, ZMYM4, ASAP2, BACE1, TSPYL5, PPP1R3C, KCTD20, ANAPC1, SPIRE1, SOCS5, PCDHGA11, BAG2, OLFML2A,
BLTP3B, CCDC88A, PALM2AKAP2, ICE1, FILIP1L, ACVR1, BRD10, ZBTB39, ZNF462, DUSP10, KLHL11, EFCAB14, MAP1B, TRAM2, ANK2, GPR176, ATG2B, FBXL7, ATP7A, SCAF8, ATMIN, POGK, ARHGAP24, ARHGAP23, EIF4G2,
KIDINS220, RP11-311B14.1, SYT11, AL109923.1, LSM1P1, DDR2, TEX2, FRMD6, WDFY1, SLC38A1, GFRA1, RELL1, RYK, DIP2C, RAB3GAP1, CTD-2339M3.1, PCDHGA4, NCAM2, USP32, PCDHGA9, PCDHGB1, SLC16A2, ZNF697, PXDN, LRRC8C,
XPO7, CRIM1, GAB1, ANKMY2, SNX19, DST, OCRL, FRMPD4, PRH1-PRR4, FIGN, CSNK2A2, CHRM2, MSRB3, MKX, OXTR, RHOBTB3, ADGRL3, WASHC5, RND3, EDIL3, LRCH2, SH3GL3, CLASP1, CHD9, TANC1,
IPO9, IGF2R, FZD4, DDAH1, SEC24B, SVEP1, C1QBPP2, FBN2, METTL21C, ASPH, PCDHGB2, NTF4, MTND6P32, LPCAT2, ANKIB1, ZEB2, GNB4, NRP2, RAB22A, SH3BP4, RGMB, SNX18, RANBP9, NHSL2, SEC24D,
DKK3, TTC3, AC008522.1, NSMAF, EIF4B, FGF7, PLS3, DCAF12, FNDC3A, ASH1L, AHCTF1, KIF13A, SPRED2, CORO1C, HIVEP1, CDH2, RP11-119H12.4, PCDHGB7, MBNL2, IGFBPL1, AC096949.1, FRMD5, EHBP1, ANTXR1, DPY19L2P5
